Organism: Homo sapiens
Source: Enrichr library Rare Diseases GeneRIF ARCHS4 Predictions
Set type: genes associated with a disease
Resource: https://www.ncbi.nlm.nih.gov/gene/about-generif

Genes (200):
C3P1, SLCO1B1, ANG, F9, NGEF, CYP4A11, C9, BAAT, FGA, UGT2B10, TF, CFB, OTC, ALDH2, SLC22A7, CYP2C8, APOC4-APOC2, FMO5, DOCK4, NFE2L1, PON1, HGD, VTN, BCL2L2, GJB1,
ADH6, SLC22A1, ACSM2A, ACOX2, DNAJB2, TMEM151B, CYP2E1, HAO2, ORM2, F11, APOA5, AGT, NDRG2, ASGR1, GYS2, GATM, HPD, F5, ITIH3, GLUD1, SLC2A2, GRIN1, G6PC1, HP, CPB2,
FGB, INHBC, C5, PPP3R1, HPR, PC, SERPIND1, AHSG, ANGPTL3, KCNJ9, SLC10A1, MST1P2, SEC16B, EPHX1, LSS, ITIH4, PHYHIP, TDO2, ABCB4, TJP2, ALB, FGL1, CFHR5, ASGR2, ATP2B2,
PLG, HPN, F13B, APCS, GAS7, A2M, HSD17B6, ATRN, F2, TMPRSS6, AKR1C4, SERPINA11, FAIM2, SLC25A47, UGT2B4, CYP2D6, LYNX1, HGFAC, AMBP, PAH, CYP2A6, FTCD, ACSM2B, IGSF8, FGG,
APOA2, SLC25A18, AGXT, ABCA2, SERPINA4, DLG4, TP53INP2, TPPP, C2orf72, LGI3, C4B, HRG, APOC2, CYP27A1, ADH1A, NCDN, CES1, MST1, TMEM63B, ARHGEF11, CYP8B1, ACSM5, FMNL2, PROC, CFI,
CAMKK2, GABARAPL1, BHMT2, ACOT12, APOC1, SERPINC1, PLGLB2, SERPINA1, RP5-966M1.6, CFHR4, PRODH2, TMT1A, RAPGEF5, C4BPA, RP5-1187M17.10, APOH, C3, FMO3, HAO1, MTND4P20, SULT2A1, MAOB, SELENOP, CFHR2, YWHAG,
ITIH1, C2, APOC3, DPYS, C8A, SIRPA, PFKFB3, C4A, SERPINA7, ITIH2, SERPINF2, COBL, UGT1A4, SORT1, SLC39A14, MAT1A, NCS1, CPLX2, SLC6A1, ARHGEF10L, C8B, SPTBN1, LDHD, TOLLIP, AOX1,
F7, TEF, SAA4, KNG1, A1CF, POR, SERPINA5, SCN1B, UGT2B7, SEPTIN4, RP4-608O15.3, C6, PLEKHM2, MTURN, CLSTN3, HYAL1, CYP2C9, H6PD, SLC38A3, ABCG8, ORM1, HPX, AFM, ALDH4A1, ACSL1

Set: Locked-in syndrome
